YES1
Homo sapiens, Harmonizome dataset KEA Substrates of Kinases

YES proto-oncogene 1, Src family tyrosine kinase. This gene is the cellular homolog of the Yamaguchi sarcoma virus oncogene. The encoded protein has tyrosine kinase activity and belongs to the src family of proteins. This gene lies in close proximity to thymidylate synthase gene on chromosome 18, and a corresponding pseudogene has been found on chromosome 22. [provided by RefSeq, Jul 2008] (NCBI Entrez Gene Database, 7525)

Link: http://www.ncbi.nlm.nih.gov/gene/7525
Set type: kinase
Association: substrate-kinase associations from low-throughput or high-throughput phosphoproteomics data
Measurement: association by data aggregation

Genes (14):
ADAM15, KIT, CD46, PDGFRB, CDKN1B, DPH6, DPYSL2, CDK4, PAK2, PRKCD, CBL, JAK2, CSF1R, YES1
